Organism: Xenopus tropicalis
Source: Alliance of Genome Resources disease annotations
Evidence codes: IEA electronic annotation

Associated genes (1):
- entpd1 (ectonucleoside triphosphate diphosphohydrolase 1): implicated via orthology, IEA based on ENTPD1 (Hsa)

Disease: hereditary spastic paraplegia 64
A hereditary spastic paraplegia that has material basis in mutation in the ENTPD1 gene on chromosome 10q24.
Identifier: DOID:0110815
Synonyms: autosomal recessive spastic paraplegia 64; autosomal recessive spastic paraplegia type 64; SPG64
Parent terms: is a autosomal recessive disease; is a hereditary spastic paraplegia
